Hylopetes nigripes: curated Gene Ontology annotations
Source: UniProt-GOA
Evidence codes: ISS sequence or structural similarity

mitochondrial inner membrane (cellular component, GO:0005743)
- MT-CYB (Cytochrome b): located in, ISS
